Phenotype: abnormal popliteal lymph node morphology
Species: Mus musculus
Database: Mouse Genome Informatics, Mammalian Phenotype annotations of single-gene genotypes
Description: any structural anomaly of the lymph nodes which drain the legs
Identifier: MP:0002352
Parent terms: is a abnormal peripheral lymph node morphology
Child terms with annotated genes: absent popliteal lymph nodes (7); enlarged popliteal lymph nodes (2); small popliteal lymph nodes (1)

Genes whose perturbation gives this phenotype (1):
- Ciita (class II transactivator): Ciita<tm1Ccum>/Ciita<tm1Ccum> PMID:9164958

Further genes annotated to more specific terms (10):
Ctnnb1, Sell, Tox, Lta, Gt(ROSA)26Sor, Map3k14, Ltb, Hr, Il7, Tnf
